Organism: Homo sapiens
Source: TFLink, small- and large-scale evidence (part 2 of 4)

Targets, continued:
CIMIP6, COG1, CAPN1, MXRA7, NSFL1C, PSMB10, RPL7, SLC25A15, CDAN1, SLC9A5, KCNH6, FHIP2B, ACOT6, KNL1, STMP1, ERN2, FGF23, NAP1L3, LTV1, SLC2A9, TTLL9, GPR153, EIF4H, ACOT1, HHATL,
EIF3A, DDX54, FILIP1, PPIB, MYL11, SLIT3, ARPC3, GIPC2, MOXD1, PAFAH2, AK3, CNPY2, RAD9B, MTLN, RBMS3, GPR37L1, NEDD9, PCOLCE, PARM1, MARVELD2, PRRC2A, RNF43, RAB11FIP1, ZNF28, PIM2,
USP30, C8orf76, ASTL, CD83, RPS9, ZNF74, RNF26, COPA, KIAA1755, PPARD, PVR, RNF215, GALK1, COQ4, KANSL1, CAPN7, ZMYND11, PDK4, IP6K1, PGAP6, WDFY2, PLEKHF2, DUSP1, USP4, ID1,
MOV10, MCM7, TTC39A, RBX1, SLAIN1, ZCRB1, TM2D1, DIXDC1, ZNRD2, EIF4B, RFX1, PACSIN1, TCEA3, LYNX1, HMOX2, PAPLN, STX10, TRIM23, ALPK2, ALPI, ANGEL2, GRN, WLS, HIP1R, ADH4,
RAF1, TMEM91, SLC3A2, SEC13, OAZ1, LSM1, MTFP1, UCK1, YARS1, NPTXR, TAF6L, YTHDF3, METTL3, N4BP2, RAB27A, TNNI2, UQCC4, ACIN1, GSTK1, CLIC1, ALG11, HSPA1L, AGPAT3, NPAT, CARMIL2,
MFSD1, DLG2, MCTP1, IRF2BPL, KIAA2012, CHMP1A, RCC1, SMYD5, BDKRB2, LAMTOR3, SRXN1, MFSD12, TPST1, ZNF281, CXXC5, FBXL15, IGLV8-61, ELOA2, ST3GAL1, GRM1, MAPKAP1, CA14, RAB43, PLAG1, TXNDC16,
LIG4, BRI3BP, RPH3AL, WWC3, MXRA8, NMD3, SOX18, ZNF654, GALNT18, MCM3AP, SACS, ULK1, CLCN4, CHKB, FAM167A, SYT5, MAPKAPK5, PFKFB4, FBXO48, PAWR, IREB2, KCTD3, CACNA1E, NADK, ZNF575,
C15orf40, SPAG16, CHD2, KDF1, ARPP19, CYB5A, ERBB3, RTTN, NEK9, ZNF775, BRD7, FUCA2, ADAT3, ATAD2, AREG, IL7, CDCA5, ABTB3, CMC4, ARHGEF4, ZDHHC21, C2orf15, DCTD, SLC16A5, EEF1A1,
ABHD14A, ABCA7, PNISR, IRF9, NGRN, MSL3, SH3RF2, POU6F2, MAP1B, TLNRD1, NBEAL2, NAIF1, CEMIP, CCDC134, ZMYND12, GEMIN8, KHDRBS2, NAA20, ALDH1A3, SALL1, TPRN, ROBO1, LPAR1, MRO, PPT2,
WWP2, TCP11L2, ACY1, KMT2B, ADAMTSL4, ARHGAP27, DKK2, ANO2, MFAP3L, FBXO36, SSR4, IFI27L2, CDADC1, SLC52A2, IGLV3-32, PHYHD1, SRD5A1, STOM, S100A10, ADAMTS3, GREB1, ATG4C, DHRS4, KDM3B, HDDC3,
RPL36, NPHP4, GTF2H3, C19orf47, GLRX5, C10orf143, RNF208, HCRTR1, TVP23B, MIA2, FASTKD5, ARRDC2, TPM3, POLR2D, KLHL7, TET1, PERP, EFCAB7, KITLG, DDC, LOC102724560, APOA5, CHD1L, TRPC4AP, KIF25,
SPRING, ODAD1, GFOD2, NSL1, AP3B2, GNPDA1, IFT20, LEKR1, TLX1, CDC25A, PIK3C2A, ZNF570, SLC6A8, H3C1, TIMM17B, COBLL1, MRPL24, TAF12, NARS2, BRD1, TRPV4, KLHL4, TGFBR1, PARD6B, TYK2,
RASSF1, DERL2, PLG, PPARGC1A, LGMN, VWA3A, ENOPH1, GPR19, NAA50, SPATA24, ZNF879, HOMER2, BTBD1, L2HGDH, OR8G1, GPD1L, HECTD1, STRN4, CITED2, MCRIP2, OPA3, CENPO, MAFG, STAT5B, FBXL8,
TTC3, FOXRED2, HSPA6, AIG1, PGBD5, ELOVL4, CCDC83, LMAN1, ATP6V1G2, KIAA0513, TBC1D9, AKAP6, METTL8, PEX11G, PYGB, MYO5A, FSIP2, PLD6, RUVBL2, SPMIP5, REPIN1, FHDC1, UGDH, INPP5F, ANKRD54,
PRPSAP1, STEAP1, PIGZ, EIF4E3, CXCL17, BCL6B, ZFC3H1, ACOT8, COG2, B3GNT2, CLDND1, MARK3, SRPRA, NSMCE2, VRK2, ARL4A, ABCB7, VIRMA, FIZ1, MRPL11, LRRC71, CDIPT, PHLPP2, PTRH1, TOP6BL,
ZNF143, C2orf68, RMC1, CMTM3, CCT4, GGPS1, NEDD4, PEDS1-UBE2V1, MRAP, VTA1, ITGAE, AKAP17A, PTPN1, MYCBP2, ECI2, HDGF, GGCX, IFT46, SLC35C1, ADAMTS1, PPP1R10, RASAL1, IL3RA, EXOC6, ABCB9,
TOB1, TIAM1, CMPK2, TINAGL1, CHCHD4, RPRD1A, ATP13A3, C1orf21, AKAIN1, CD68, CDK4, ZNF860, SRSF1, CA8, KIAA0040, LGALS1, NAGK, ZNF641, AURKA, SF3B6, PELI2, PNPO, FZD8, SYNJ2BP, DNPH1,
FARSA, CASP9, TRIM65, NXPE3, MND1, MKRN3, FBXO24, TOR3A, RUBCNL, PCCA, FAM161A, CIMIP5, ZMAT1, HSP90B1, NPAS3, JRK, TTC4, SYT8, MYH10, DCPH1, COPS7A, NAA30, MTMR10, COBL, EPOR,
SPG11, KSR1, PSCA, GFI1, CABCOCO1, MRPL28, ORC5, PYGO1, CIZ1, TPRKB, IKZF4, BCL11A, HSBP1, SSTR5, PROM1, IDH3A, UST, WDR17, MED16, RAD51AP1, CNIH3, KLB, POFUT3, KPNA4, JAG2,
RO60, RAB5IF, HORMAD2, MECR, CCNJ, DZANK1, MROH7, ORMDL1, TTLL6, NEURL3, PRPF18, ACSL5, MLEC, DNAH14, NAGPA, HK2, UGT1A1, NFATC3, TAF9, ARF6, MSX1, AMT, SPR, SAMD5, NINL,
UBE2M, RPAP2, SPNS1, INTS1, ALKBH4, ZNF286A, CENPK, CAPZB, CHD3, PPARGC1B, GBGT1, SNRNP200, ALG2, ACBD6, LRP11, NIPAL3, GHRHR, IL10RA, C4orf36, HSPA2, SEPTIN7, MRPS35, KTN1, MPDU1, BCAS2,
SMARCA1, CYP19A1, HAL, SNAI1, RNF216, SPINK2, ALG10B, PROZ, PDE4A, ABI3BP, ZNF607, DESI2, TXNDC5, AHR, GOLGA8B, ORC2, AVPI1, LZTR1, XPA, SULT1B1, UNC13B, SAXO2, AGAP1, CDKL3, KDM4C,
ZNF711, METTL13, CEP63, DENND10, UBA3, BEND7, FHAD1, EVI2B, TMEM120A, TICAM1, HGH1, PHLDA1, UROC1, NET1, RNF32, RMND5A, TRGV1, BFSP1, TMEM43, TGFBR2, GHR, ABCD3, ERCC6L2, SEMA6A, NR2F6,
CCL26, NHERF1, INTS13, FMN1, MTRR, ARPIN-AP3S2, PSMA5, SH2D2A, TTC1, ADPRS, GLUL, PPP1R12A, NRN1, NIT2, MAP1LC3B, PIWIL4, UFL1, ZNF574, COX16, RFX7, PJVK, SERTAD1, SLC25A4, CISD2, SNAPC3,
HNRNPA2B1, ITGA3, ERLIN2, RBIS, MRPL27, RPL17-C18orf32, C2orf76, SHTN1, ELAC1, IQCE, IGHV1-3, TLE6, NDUFS4, SLC24A1, ABCF1, SYPL1, SMIM1, SMIM13, KLHL36, DPH1, XPNPEP3, GDF5, PLEKHG3, NCEH1, KCNH2,
CNTNAP1, FYTTD1, TBP, B4GALT2, CCDC39, PIP5K1A, FRK, ARLN, GABRA2, GCNT1, MRPL15, HARBI1, TMEM129, UBE2T, PAAF1, PIK3C2B, SLC60A2, LRP1, RIMS3, SCLT1, C5orf34, RANBP10, ACTR2, ARIH1, RAP2C,
PIANP, SLC25A6, COX18, FCRL4, MTCL2, AQP3, GALM, SEC16A, YME1L1, CNST, MRPS18C, NDUFS5, E4F1, NLGN1, UBE2V1, CELSR3, CYRIB, BTC, E2F4, PIK3R3, ASS1, MAF1, TIMM23, IL17B, GPR61,
SMAD1, ADAR, KLHDC10, DYNC2I1, ZMYND8, LONRF3, ELMO2, CTDSPL, ITGB5, RPL23A, SPART, TTC17, MAVS, TECPR1, AHNAK, GCAT, EDRF1, CDKN2A, GLYR1, CDK5RAP1, ATXN7L3, SPDL1, HIP1, CASP3, CDKN2C,
VGF, MAFK, ST3GAL3, GADD45GIP1, RFC3, CRYM, H2AX, MYRF, MAPT, CIC, FAM86C1P, SUN1, SGCB, MOB3B, NAPB, SORCS1, OLFM1, DYNC1I2, ZBTB12, ESYT1, COP1, PDHX, JAGN1, BMS1, PODXL,
LRP2BP, ABCG8, ARPC5L, SV2B, ELAVL1, SECTM1, MAP3K11, MYBL1, SLC22A31, SDHAF2, SLC23A2, EIF3K, S100A11, ATP6V0B, ZBTB34, PA2G4, ATP5MC2, HMSD, AQP7, VPS25, RFTN1, FAAP24, SWT1, ZNF778, BCAT1,
MARK2, DOP1B, EXOSC7, IFI30, CEP78, PCTP, EARS2, NOTCH2, ANAPC15, SMARCD1, LMO7, DCUN1D2, SLC17A2, SIRT6, CBR4, STON2, WDTC1, EWSR1, SUSD2, PGGHG, ISG15, LRRC36, FAM114A2, ZPBP, CNNM4,
CCL20, TMEM41B, LCLAT1, VPS35, DCAF13, PER2, SPIN1, LUC7L2, TCF24, STARD5, MAPK15, PROS1, PDGFA, MAP3K8, PCDHAC1, SNX1, DGKZ, EXD2, CFAP298-TCP10L, ETFA, PEAK1, SLC35F2, KDSR, PLSCR5, FBXO34,
HNRNPA1, VCF1, UBE2S, KCNA7, ENKD1, TJP2, CDC27, ZYG11A, CTXN2, TRPC7, BTBD19, KRI1, ZZEF1, CERS6, ZNF66, RAB11A, NUFIP1, QSOX1, NRSN2, AAK1, PCDHGA1, BEX4, USP35, NFE2L2, MTSS1,
QTRT2, IL5RA, COG3, ALB, ITGA2, ADIG, CLN5, TRIM62, PCDH1, EFNA3, GUSB, GORASP1, PITPNM1, RPL28, CYB561, NRAS, MUC2, KAT5, WDR73, CFAP90, FDXR, POLR3F, PFDN1, WDR45B, POLD4,
FAM131B, CD6, DIAPH3, PIM3, NFIB, FGF14, ZNF516, DNAJB2, ITIH1, RPLP1, ADD3, CRBN, AIF1L, MAGI3, NUTF2, SH3BGRL2, BBX, ZNF70, ANKHD1, SANBR, REEP5, RAPGEF6, ZNF426, MED22, RASGEF1C,
MAGI2, TMEM87A, NEURL1B, KRT10, POLR2M, SIKE1, FAM171A1, AKAP13, RALGAPA1, RHCE, FOXK2, ZNF746, ZNF408, OSBPL6, PPCDC, PIP5K1C, OTUD5, SCFD1, ADAP1, PHF10, BRD8, COQ6, REC8, TGIF2, MCUR1,
USP45, TRIM46, SETD1B, RRAGA, FGFR1, RASGRP2, TENM2, COPG2, VIL1, SETMAR, CLYBL, KIAA0232, UNKL, CES2, ALDH1L1, ARIH2OS, TOX3, TRIM28, MPZL2, GJB1, SRP14, ZNF749, ROBO2, SMN1, SPRTN,
IBA57, RBM43, SPSB3, FITM1, VILL, ZNF697, LRFN4, PNMA8A, DPP9, HIF1AN, THNSL1, PPP6R1, TNFAIP8, TLR3, GAS2L1, MDK, SLC8A2, SYT17, MICALL1, DAPK3, KBTBD3, CD320, TCN2, NDUFA9, TEAD4,
ARHGEF26, SEC24B, TMEM121B, PER1, ALDOA, PNP, CLIC4, UNC5A, YWHAH, TBX1, ZNF276, CSNK2A2, CIMIP7, LPIN3, PRR7, CAMTA1, PMEPA1, DIO2, SOX17, MNX1, RPL27A, TPI1, PALD1, GSDMC, PLS1,
OPN3, XKR9, ETF1, PCSK6, MARS2, ZFP36, PGRMC1, HCFC2, TAMM41, ZNF16, SCAMP2, RDX, ARHGAP33, SFPQ, RIMKLA, KCTD11, BTG3, CDK6, PRKAR2B, DNAH6, NT5DC2, CASZ1, DZIP1L, CDC42BPA, EIF2AK3,
SERGEF, LRRC23, FOSL1, NOSIP, GTF2E2, MYLIP, ZFYVE26, CCDC24, VMA12, OST4, VPS36, NKX2-6, OLR1, CST6, PPFIBP1, PSMD12, GMPPB, SRP19, TEX53, B3GALT2, SNRNP48, RANBP3, PSORS1C1, SSB, USP3,
APOB, SATB2, ZNF569, F11, STK26, ST8SIA2, AGBL3, EPC1, COQ2, ZNF611, VWA7, FADD, AGFG2, NANS, KLHL12, PLD5, ACOX2, CACUL1, CDC20B, UBE3B, POLE3, ZNF350, SLC22A16, PDGFRA, MAFA,
ATP2B1, ACOXL, PLEKHG4B, CUL7, ATXN1L, H2BC17, HARS1, IL6, ZNF555, ZNF672, TJP3, NMRK1, DHRS4L2, MEAF6, MPHOSPH8, TBX10, KLHL27, ATP11A, RP1, ANKDD1A, MKNK1, KCNQ2, IDH2, TPRG1, SCN4A,
ACSM2B, ALG13, TMEM53, CELSR2, SOX7, ARID4A, SELENBP1, C2orf78, SLC16A3, ZSWIM3, HOXA4, FOXH1, RRBP1, ALOX12B, SPTLC1, CATIP, MBD4, SERPINA7, TRPC1, DEPDC1B, NUDT17, PRRG2, IMPDH2, PAFAH1B2, FA2H,
LOX, RAB5C, HNRNPUL2, BBLN, PLXNC1, PI4KB, RMDN1, NUCB1, EIF2S2, ZNF699, RGS20, ANO10, ACTN2, ZNG1A, JAK1, TSEN2, ISCU, GPR39, ZNF367, GPALPP1, PRKRA, CYBA, UMPS, ADK, PIAS4,
AGT, CHODL, PNMA8C, WDFY1, NIBAN2, SNRNP25, PCDHGC4, UBA52, KBTBD8, ALG5, B3GNT4, FAM168B, SP3, SCG2, HAP1, DNAJC12, PPP1CC, IL33R, RRP1, MPIG6B, TPM1, UMODL1, MARCHF9, CEP19, SPICE1,
CMIP, PLEKHA7, ENY2, ZC3HC1, CTNNBL1, NPM3, TBC1D13, CCDC144NL, MAP3K2, GFI1B, SOWAHB, EPN1, RNASEH2B, PER3, SCGB1C2, LRRN3, STK40, BAALC, SCARB1, DBNDD1, MOB1A, CPT2, KANK1, CDT1, C8orf44,
SLC16A10, RFX4, HEMK1, FAM86B1, NR3C1, NUP107, ACAP3, C1orf56, LBX1, PCK1, MAK16, MYO1E, SNRPG, GSK3A, DNPEP, HSPA12B, SMAD6, WDR13, SHBG, RPL31, MMAB, SLC6A11, SPCS3, BCAR1, ARPC1B,
EME2, NOD1, CTNNAL1, NDST3, STT3A, PRELID3A, TMEM100, RERE, TMEM134, NACC1, MAPK8IP1, YPEL3, MGAT5B, DUSP3, DAZAP1, VEGFC, MVD, HDLBP, TNRC6B, ETAA1, SWI5, KLHL23, FTSJ3, QSOX2, BEX1,
PIGT, LSM4, NLRP2, MPHOSPH6, TEX30, IFI35, CCT6A, ORC6, VPS33A, ALOXE3, SELENOV, LYRM2, EEF1G, TAS1R1, ALKBH8, RAB8B, DENND1B, LMO4, CCDC42, MED21, DRD3, UQCRH, ZNF286B, DNAJB13, EXOC3L2,
RRM1, ZNFX1, SCPEP1, BRI3, RHOBTB1, TEX38, TSNAX, SPIN4, HPR, ALDH5A1, WDR48, HECA, MMP25, SMOX, PIERCE2, MINDY3, CD55, DOCK5, JADE2, C14orf119, FILIP1L, UCHL3, NUP160, TRA2B, NPY1R,
SPECC1, VPS13B, OSTC, CNPY4, CIAO1, NSUN2, TMEM201, RAB37, MIB1, TBR1, UBE2B, SFSWAP, JAM3, AP4S1, STK32B, SUCLG1, ATP5MK, SOCS2, PKP2, SHISA8, PROC, GALNT14, CLCC1, RBM23, MDP1,
MAB21L4, USF2, CAPNS1, DUSP7, PAM16, ATRIP, SSUH2, AKR1C3, TAGLN2, GLRB, FERRY3, YWHAZ, SYNE4, RNPEPL1, ITPRIP, MAP1LC3B2, C8G, KRIT1, TGFA, GTF3C1, RYR3, MINDY1, FAF1, MYC, SUV39H1,
USE1, SMIM24, TRAFD1, NKX1-1, CRYZ, GALNT1, CSNK1G1, QTRT1, ZFP62, NAPSA, NSA2, GLS, PINX1, CCDC18, TBX6, GNA13, RPS27A, ODAD3, RRP7A, MAN2A1, NMRAL1, ATP6V1G2-DDX39B, SNORC, GNA12, ANXA6,
CYTH3, CSTB, GEN1, CZIB, USP24, ZNF546, QARS1, STK16, ALAS1, APOC3, ATG101, IDO1, PIEZO1, ILDR2, POLR1C, TRADD, PPP2R5A, GUK1, RAP1B, EIF2B3, DCP1A, MRPL10, MAN1C1, PRKCSH, LARP7,
KRT17, LATS2, JKAMP, ATG7, RAB28, PCBP4, ZNF638, JAK2, WDR7, PPP1R3D, KPNA7, CACNA2D2, MPP2, PDSS1, ARHGEF39, RECQL4, EPX, MCF2L, CENPN, CHTF18, EXOSC1, TUFT1, WRN, CADM2, IGHMBP2,
DLX4, GNAQ, ZNF205, SLC25A10, SLK, DPF2, DNMT3L, TSPAN1, PDZD7, ZNF8, ZFYVE16, ERC1, ZMYM3, AFG3L2, NME2, INTS4, POLR1F, H1-5, ASMTL, MAEA, SEMA3E, TMPRSS9, MED7, TRIM32, RAG1,
GRAP2, DNAJB5, APOC4, GRIA2, BCL2, ATXN10, TEAD2, NDUFA10, WNT5A, CTR9, CCZ1, ERGIC1, CEP57, NUP50, NSRP1, ZSCAN5A, DHCR24, ACSF3, PCED1A, DHRS3, WAC, CEP55, TRNT1, SIX1, ZNF292,
DNAJC3, CREBL2, GAD1, POFUT1, TP73, COX20, BCAP31, AASDHPPT, TNS3, BID, PLPPR2, TAF1, EPS8L1, NHSL1, CDC23, MRPL33, ZSCAN30, DNAJB1, MTMR2, EFCAB10, SHLD1, SFXN3, SSH1, UBL7, ALDH18A1,
SEH1L, CYP27A1, CLN6, TLN1, POM121, PIGM, GORASP2, CDC42SE2, KLK2, AURKB, OSGEPL1, GLI1, IFRD2, ATXN2, YKT6, ZNF788P, RARS2, CHID1, OGFR, PHIP, SEPTIN8, PRAG1, NDST2, RNF14, INPP5B,
BSG, SMS, DGAT1, SYNGR2, NR4A3, DYNLT4, RAB21, SHISAL2B, IL17RB, PPP1R9B, ACTL6B, PRKN, L3MBTL3, ST6GALNAC6, PCLAF, DST, ZNF491, FIGN, ZNF395, MRPS15, FABP5, PLIN5, TSSK6, NOMO1, STUB1,
MLH3, GPHN, CPT1C, ATXN7, PRR15, RNH1, ALG3, EYA1, HPF1, STATH, ACTBL2, FBXO38, MRAS, FUS, URI1, MANEAL, PHOSPHO2, ITGB1BP1, ME2, MOB4, H4C1, FRMD3, EN2, PIP4K2B, FOXRED1,
IDS, KCNC4, LNPEP, DCAF12L2, UGT2B10, SKIL, SMU1, ASTE1, IGLV11-55, TSSK3, CLCN5, TNIP2, GTF3C6, COMMD7, CPAP, MMP11, TPH2, HMGN1, HIPK1, PIK3C3, TMEM175, SMURF2, LSG1, MAPK6, ARX,
COMMD1, TIPARP, NFKBIZ, FAM53A, THOC6, WDPCP, ELF3, TOR1B, KIF18A, SAP18, RACK1, ISL2, PSMC1, NOL3, ZNF138, PAX6, TSPAN17, AK2, WBP4, RPL36AL, GIT2, PPP1R14A, FAM133B, ZNF18, UNG,
ITM2B, PRPF4, DBP, CBX6, PCMTD1, CLHC1, SLC6A14, SLC4A8, KIF14, PRKACB, AMPD3, CHN1, OAZ3, COQ3, BAG4, WDR25, PSMD9, APOBEC3D, HSPD1, LRIF1, CAAP1, PGM3, TNK1, STXBP6, BAP1,
EOLA2, GNG12, SAFB2, TTC9, RASA1, HERC4, CDKL4, PSME4, P3H2, CSPP1, SYTL3, KLHL17, GIPC1, MELTF, SLC6A13, CTBP1, GAK, GPR160, SUMO2, CBX8, RAPH1, PEX6, COMT, CCDC7, LRCH1,
AQP10, SOCS6, AMDHD1, TBXAS1, C11orf87, SLC16A4, CSRP2, COQ9, GABPB2, ADCY7, DGKG, GTF3C2, CCAR1, ADCK5, SLC46A3, STRA8, SCUBE2, MCM6, HAUS5, ZNF614, NR1I3, S100A13, LMTK2, RPAP1, PABPC4,
BECN1, ZNF212, TMEM141, CCDC57, NOL4, MRPL49, NCOR1, DCBLD1, SPAG4, TMEM39A, WDR12, RPGRIP1L, ADGB, TRAPPC5, ROGDI, CHRNB4, WWTR1, RABL2A, TMEM267, CELSR1, NDC1, TIPE3, IGSF11, LMBRD2, LMNB2,
RAD1, SUMF1, TSLIG1, TUT1, KCTD20, ACTR1B, DYNLT2, NFATC4, RAP2A, PTK2B, LRRC28, RNPS1, SLC29A3, CERS2, CDKAL1, LATS1, SLC23A1, TRMT44, PABIR2, NTHL1, PAOX, GSTO1, MEX3C, CBLC, FHL2,
XPOT, DCTN6, YLPM1, CCDC88A, ZNF536, R3HCC1L, C1orf226, ATL2, HERC6, SERPINA5, ARHGAP22, SWAP70, SRSF4, CHRNA5, TMEM138, PRKD3, C2orf81, ATN1, RPL36A, RPL41, MROH1, NPC2, ZNF629, C3orf80, IFNAR1,
CA11, INCA1, TBC1D5, FN3K, E2F8, PNRC1, PCNP, IYD, DEF6, DPP4, RBMX, MERTK, VEGFB, PAX9, RNF38, PWP2, GSTO2, THAP2, SLC25A26, ERICH1, ZNF197, S1PR5, CLDN6, CCNE1, METAP2,
KLHL38, PRSS8, ZBTB20, SMIM30, PIERCE1, TRIM13, PIGBOS1, TSPAN6, FRAT2, PGAM5, TERF2, ZC3H8, CAPN8, HOMEZ, NEK6, CCT3, PIGV, ETV3, MANSC4, CCL15-CCL14, SHOC2, MT1A, KATNB1, ZNF471, SAMD4A,
MITF, HSPE1, RPL15, CENPW, CD248, SYT13, LSMEM2, PGAM1, VTN, PRIMA1, SQLE, UBXN7, AK5, MYRIP, ZNF488, ZNF548, ZNF7, KLHL8, PMS2, CACNB3, MYO19, UBA6, NICOL1, FIRRM, TIMM8A,
NFU1, CENPU, CACHD1, MRPL34, PRIMPOL, XTBD1, NRF1, RPS29, TTC27, HRCT1, UBB, NUBPL, C8orf88, TRAF6, EPSTI1, ZNF155, ING1, HPS4, IGLV7-43, SLC35B4, BMP4, SCAP, MXD4, TMEM117, NSUN5,
TMCO6, PTGFRN, TAF1D, HNRNPUL1, TIGD2, TTC12, VSNL1, FOXJ1, USP9X, SLC9D1, CHP1, NSD2, WNT10A, ANKMY2, SUOX, RUFY2, CUX1, USP2, TMEM51, FAM162A, OBSCN, C2, SAR1A, RNF2, ATXN2L,
MRAP2, EPCAM, IFT172, U2AF1, SP5, ACY3, WIZ, GTF3C4, KLHL5, MPV17L, KAT6A, MME, ELAVL2, STARD6, RBBP8, FBP1, COL19A1, RBM41, CFAP74, TM6SF2, NUP98, TIRAP, NAB2, ARHGAP45, PPP4R3B,
SREBF2, ZDHHC16, DLX6, PRSS2, PTGS2, TMPRSS4, MAF, USP48, BCL7C, EGLN2, GVQW3, MAP2K7, DDX19B, PPFIBP2, ARL13B, TMUB1, UXS1, MCU, PXN, ZNF410, AARS2, TBC1D24, MTCL1, AURKAIP1, LIX1,
TMEM167B, ZNF585B, EMD, ZGPAT, ITIH3, FBH1, SURF1, ING4, PLTP, HYPK, SASH1, SCNN1D, TRAPPC11, RPN1, GANAB, PTOV1, SGTB, SLMAP, ADAMTS17, OSBPL7, NOL12, ITSN2, PSMD1, ZNF285, ZFP69,
OTUD7B, TMEM88, LAMP1, CORO6, TMEM68, MEX3B, LARP4B, RPS6KB2, SH3PXD2B, UQCRC2, GINS2, CHM, CMTR2, PITX2, COL4A3, ZNF236, TMEM222, ERC2, ANG, ZNF519, EGR1, ITGB1BP2, RERGL, KIF22, E2F3,
MPHOSPH9, ARPIN, CHCT1, ADAP2, FSAF1, ZNF445, MTHFSD, ONECUT2, B4GAT1, NPR3, GATD3B, PUDP, ZEB1, COMMD10, NXPH3, TNPO2, NEBL, DDX39A, ZMIZ2, UGT2A3, MIX23, SLC43A1, TLR1, DDX41, OSTF1,
TEX11, PSME3, IDH3G, CCT7, ERLN, ANAPC2, TMEM187, ABHD6, PATL2, TTLL7, IDUA, PLEKHA5, SDE2, CREB1, CYB561D1, CASK, ZNF441, ZNF846, DNAJC19, RAD21, TTLL1, CCDC69, BRMS1L, HID1, KLHL18,
WARS1, PPP4R1, TMEM200A, MDFIC, IL40, TNS1, SFT2D1, OTOP2, POLR2J3, ZNF331, SERF2, MYZAP, RBM45, TYRO3, ACOT13, ANKEF1, CCT2, ADORA1, RPS6KA2, TSTD2, HCN3, TSPAN7, TRIOBP, TWIST1, APBB3,
GNAT1, SLC25A43, PACRG, LGR5, FAM135B, IQCH, VPS8, STK35, TEDC1, CCDC174, SOCS7, RELA, VPS52, ZNF341, GNPAT, HAGHL, YARS2, TBX22, RAB35, SMARCD2, CLTB, KCTD8, WDR4, DUSP10, FLCN,
RPP40, CRIP2, PRR16, KIF1C, SHB, SLC66A2, LNPK, OSGIN1, TMEM123, DRG2, NUP153, PRUNE2, NEURL1, GNAI1, ARSA, SULT1A1, TMEM242, ZNF503, TFRC, GNB5, TMEM38A, ATG4D, JAKMIP2, RFESD, UNC13A,
HDGFL3, CAB39, OTUD3, IGLV4-69, TMEM69, HLCS, CLDN23, GPRC5B, TMEM50B, CSKMT, TTPA, CA5B, GATA3, EMC6, H2BC15, HGD, UBAC2, RAD51AP2, PFN1, ARL5B, OSTM1, APCDD1, FANCD2, TRIAP1, SLFN5,
DTL, SENP1, VIPAS39, SPATS2, PDZRN3, FAR1, CSK, DBF4, CCDC177, TBX15, SUPT4H1, CAMK2N1, IRGQ, SETX, SPRED1, TPK1, ACSM3, CCDC88B, CLDN2, C3orf86P, FKBP1B, H2AC6, TLCD3B, LACTB, MTHFD1L,
PRAME, KCNK1, C5orf15, FOXJ3, NFKBID, SNRK, KLF6, NUB1, TMEM116, CTSL, P3H3, SEMA3A, GADD45B, IGFLR1, SATB1, MKX, JPT1, EMILIN2, SPRY2, HPS6, CYP26A1, MIGA2, POLA1, HLF, HSD11B2,
ERVK3-1, OR51M1, CHAF1A, TTK, PUF60, RTN4R, ZDHHC22, CENPV, IKBKB, MIS18BP1, PIK3R4, RASSF7, TLE4, C1orf198, MAP3K5, SLC25A51, ATF7, SLC35F6, B4GALT3, CADM1, SERPINA10, KCNIP2, CBARP, WDR38, MAL2,
CCNI2, INTU, SCN4B, GNE, SREK1, BRME1, TFR2, DNAH2, AMN, GXYLT2, PTBP2, DUSP11, NUDCD2, TOR2A, FZD7, ZPR1, ZNF233, RSRP1, ZNF397, BAMBI, POLR1G, ZNF75D, SRSF9, NCK1, ZNF668,
ALKAL2, VKORC1, ZNF616, AK4, TEX2, TSSC4, SLC25A25, PGS1, MEP1A, NEU4, LDHA, APBB2, RIMS2, CENATAC, PDE9A, S1PR3, AKAP11, QTGAL, SGO2, FAM222A, LRRC3B, PRSS48, TPM4, PPP3R1, MYLK,
SSR1, INPP5A, SVBP, NCK2, SPAG9, SLC1A5, CCDC51, COMMD9, RMND1, MRPL36, ADGRG3, ARHGAP4, C8orf58, CDIN1, ARFGAP2, IFFO2, IL1RN, USP46, CIB2, HEATR3, ARF3, YY1, PTPN18, SPSB2, SUCO,
ROM1, LNP1, SAP130, BPIFB1, LIG3, STARD9, NEK5, C1RL, SRA1, DRAP1, HILPDA, KRTAP10-4, RWDD2A, HINT3, TTL, KMT2A, FBXL20, FNIP2, TOP3A, RALGAPA2, CRHR1, SEZ6, EPAS1, EMC3, H2BC21,
FASTKD4, TRAPPC2, ZNF792, HOXC9, PPP1R1A, EPHB3, MIOS, AHNAK2, NUMA1, CYFIP1, RBM27, DUSP9, ECI1, BMP2K, NUP214, NSMF, H2BC14, TYMS, RFK, NUP210, HSD17B6, AMPH, FLVCR1, CAPN14, RNF111,
CAMSAP3, CNIH1, TGS1, SLC25A33, MFSD8, GATC, MGME1, NT5C, GPR108, SHLD2, TTC38, ZNF148, TBCE, IQGAP1, MTIF3, TMEM260, HIVEP1, DLL1, ST20, SAAL1, ABCB10, DNAJC4, SLC39A5, BRPF3, CIAO2A,
MED4, ZNF391, EPC2, EDA, LGR6, GRB10, GANC, ECT2, CORO2A, RAB29, DIDO1, ICA1L, RBP4, CNGA1, AIFM3, MRPL42, RGP1, U2AF1L4, KRTAP2-4, RTN3, KIF21A, SLC33A1, MVK, MYL12B, CRAT,
FZD9, GBA1, ADAM19, ZNF398, SNX18, NDUFS7, ALG8, SV2A, FSTL1, SEL1L3, GNAL, HLA-DMA, TNFSF4, GOLGA1, GYS1, RNF19A, ARAP1, PRODH2, GCNT3, SLC37A2, PSMC4, SLC47A1, POU2F1, MTRES1, CNGB1,
NUDT21, ZFR, PIGB, MISP3, POFUT2, PTPRG, ETV4, TIPRL, SEMA3F, PDE8A, TMEM86A, HYKK, ZNF827, TMEM258, CDKN3, SYT12, ZBTB8A, APP, MRPL45, MAX, STMN1, ERN1, NCF2, CDK12, ATP5F1A,
ARMCX5, NFKB1, YIPF6, RALB, TSN, MASP1, TNFRSF14, REPS1, NRG1, ZNF530, SOD1, CADPS, SH3BP5L, SMPDL3B, LSM14A, GGT5, ZFAND2A, ZNF518A, MKLN1, HNRNPA0, TMEM200B, CLIP4, DBF4B, LBH, PTPRH,
GATAD1, C9orf72, SPTBN4, PTK2, GAST, PHKA2, CPEB3, SPACA6, RNF11, ATAD3C, ATP5F1D, ELFN1, CCDC186, ANLN, SUZ12, PLCG2, ANKRD28, SH3TC1, MIEN1, CMPK1, SP6, EXOC3L1, SAT1, LRWD1, HYI,
FAM76B, ARMC5, MOSPD2, SAXO1, SNX15, LAPTM4A, ACP5, PHYHIP, HDAC11, FZR1, PALS1, PLA2G2E, PNPLA2, MYNN, ARHGAP12, CST3, SFRP4, DDX5, FIMP1, LRP1B, INSR, TAOK1, NCOA1, LGALS7, ARSB,
IFT57, CCDC197, NT5DC1, ABI1, CCDC121, MAPK12, SLC39A11, GATA2, TET3, PRKRIP1, TMEM11, AFG2A, C6orf120, TARBP2, PTTG1, TTF1, CDK11A, FHIP1B, CRADD, CAT, JMJD7, PFKFB1, ZNF263, ALG6, RCN2,
UCKL1, CDC37, ARHGEF28, LURAP1, HERC1, NID2, PAK1, REV1, INTS9, ITPR3, PPA1, CCDC126, DERPC, MINK1, ST7, MON1B, FAM3B, STK39, RDH14, TERF2IP, ZNHIT3, MAP2K5, CRK, AKAP19, SYNRG,
RAB30, SYT1, TP53INP1, ARMC1, DFFB, SULT6B1, SEPHS1, CACFD1, KLC1, GAB1, CERCAM, SPRED2, KLHL41, SMC6, RPS7, FGF9, FEM1B, CCDC106, ELK4, ADAM28, FRS2, SLC25A37, DNASE1, WDR33, GLIS1,
ZNF541, DHRS7B, EXPH5, PHF20, CTF1, CBLN3, SYCE3, NBPF26, SRARP, HAPSTR1, PHLDB2, GABBR2, GPCPD1, U2AF2, TMEM212, TEKT1, PRDX6, ZFP36L2, SCAND3, WDR41, P4HB, TBC1D8B, THOC1, SYNPR, METTL26,
RNF130, ZSWIM7, NDUFS2, RHBDD3, MFSD2A, ABCA2, BUD13, GID4, GNS, H2BC9, CREBRF, ETV5, NOAZFP, KICS2, ZNRF1, NQO1, KIF26B, PDK3, RMDN3, ANXA4, FAM86B2, NRBP1, ZNF468, ZNF627, TMEM171,
ZDHHC13, MYO5B, TTLL4, PRSS22, RRP9, GNB1, E2F5, RBBP6, PEPD, CUL5, HHAT, MEGF8, TGFB3, BRD2, BRWD3, SYNCRIP, FRMD4B, NPTX1, PDE4D, POLH, GABPA, SH2D6, ZBTB41, PON3, STARD3NL,
TPD52, CSDC2, RIOX2, COXFA4L3, LAP3, ELN, OPHN1, UPRT, TRIM27, ANKRD12, BCO2, THRB, MUC1, ZNF606, TMEM234, MGAT4B, PGR, RNGTT, RNF207, RALA, FGFR1OP2, PYGL, PAQR3, ARRB2, OR2AK2,
UHRF1, NKAIN4, RPL36A-HNRNPH2, FBXW11, C1D, TAF1C, BTF3L4, FANCI, PPFIA3, YPEL1, CRCP, AIMP2, SELENOF, TSPAN13, VDAC2, XIRP2, FANCL, IL17RA, SEC14L5, PSMG2, RWDD4, FAM114A1, ZNF593, HPS3, APOF,
MRPL39, AFAP1, CCNT1, NPTN, ITGB6, RGS14, AP3S2, RHBG, CALM2, AACS, SLC6A12, NES, ZSWIM6, STYXL1, TMPRSS6, NT5E, RABGAP1, BMP1, SMYD3, FLNB, IGFBP1, SOAT1, CEMP1, FBN3, ANKRD42,
AGBL5, SOS2, ACSM5, WEE1, RFX5, RBM42, VPS51, CYP2J2, LTA4H, R3HDM1, MGST2, TNNI3K, ADGRB3, FAM187A, CRISPLD2, VPS41, SFR1, SREBF1, ZC2HC1C, RPIA, TARS3, SENP3, ABHD8, RHOJ, EPHA3,
OPTN, USP7, C6orf62, GPBP1, CCAR2, PIKFYVE, UBTD1, LYRM9, KIF21B, PIGQ, SRSF7, HOXB3, BCKDHA, PSMG1, NCLN, ASPRV1, SNX16, D2HGDH, LRRC74B, IFT122, MAOB, ZNF283, ANKRD17, CORIN, TARS1,
PCGF2, VSIG8, MYEF2, EIF2AK4, RPRM, TUT4, KDM2B, GGCT, CNOT8, SRD5A3, ALPL, AUTS2, SYAP1, IMPDH1, SEMA5B, ATP6V0A4, NIPAL1, DNER, ACSS2, YJU2B, HACD2, ERFE, KCTD6, NAA25, PDCD11,
LYPD6B, FECH, MTX1, RXRB, EXOC5, CDC42EP4, MRPL46, LMAN2, CHAC2, DBR1, GARRE1, ANKS4B, GINS4, MTMR8, C18orf54, METAP1, GTF2B, PKNOX1, TOMM40L, MDH2, NKIRAS1, SHF, FGFR2, ORAI3, HSP90AA1,
GYG1, POC5, ZNF12, CFL1, RGS7BP, ANKRD11, FOXG1, SCRN2, ACTN4, SNTB2, RFXAP, VEPH1, AGR2, PARVA, CA13, NDUFS3, CAMSAP1, PCK2, UGT2B7, URB2, GPN2, KPNA1, ZNF182, COG8, SEC61B,
SC5D, CDKN2B, PRKCG, CYSTM1, ZNF605, LARS2, KLK11, RGMB, CLTCL1, TRAPPC2B, GPX2, SMC1A, GFER, ARSG, HOXA10, HERC5, ABHD14A-ACY1, GDPGP1, RAD21L1, ARFGEF2, BAHCC1, CNN3, NUDT16L1, NDUFA11, SECISBP2L,
CCDC25, NFIL3, NPC1, GPR6, SRRT, TEX19, ZNF317, MRPL21, UGCG, PALS2, GSS, TPRA1, TSKU, PALLD, RPL8, TPD52L2, DDX19A, IL21R, CHRNA7, DISP3, ACP1, IFIT5, FGFR3, DNMBP, NIP7,
THPO, UBL4A, STEAP1B, ABCA8, DCAF4, TTR, SERTAD2, SPCS2, LUC7L, ZNF524, MGAT1, THUMPD2, PRRT1, LIPC, RAB2A, POGLUT3, ANGPT2, ZNF223, RNF220, ICAM2, THUMPD3, ATOSB, IGFBP2, ACER3, TIGD6,
DOK1, CCDC146, SLC71A2, ZNF384, CCR2, SAR1B, DSN1, DELE1, NBPF15, H2AC7, MRPL52, DSTYK, TRIM16L, MRPL44, PTPA, PPP1R7, ARL5A, NOCT, UGP2, DEFB133, HMGCL, ATOH8, TNFAIP2, DOK4, UBE2I,
LIPN, ANAPC5, PLEKHB2, AQP8, SMIM10L2B, MUCL1, SLC27A3, GGA3, UBR1, ANTXR2, NOTCH2NLA, TPX2, SET, SMC3, DARS2, OIP5, SLC66A3, NOSTRIN, B4GALT5, BZW2, PRSS54, PLEKHG2, CRACR2B, SEC24D, THADA,
JTB, GLDC, ZBBX, LAMA1, FAM241A, TFF3, POLE4, CER1, MIEF2, ZNHIT1, LTK, FAM184A, XPO1, SLC22A5, NR2C2, PIGU, ATP1A3, SUCLA2, ATP8A1, NT5DC3, GARS1, TF, TMEM86B, ANTKMT, TACC3

Transcription factor: SMAD4 (SMAD family member 4)
